GO term: aminodeoxychorismate synthase activity
Species: Saccharomyces cerevisiae S288C
Database: Gene Ontology annotations
Description: Catalysis of the reaction: L-glutamine + chorismate = 4-amino-4-deoxychorismate + L-glutamate. It is composed of two enzymatic activities (which may be present on one or two polypeptides); the first is a glutaminase which yields ammonia from glutamine, releasing glutamate. The ammonia is used by the second activity which catalyzes the amination of chorismate to form 4-amino-4-deoxychorismate.
Identifier: GO:0046820
Synonyms: 4-amino-4-deoxychorismate synthase activity
Parent terms: is a transaminase activity
Aspect: molecular function
Evidence codes: IBA biological aspect of ancestor; IEA electronic annotation; IMP mutant phenotype; ISS sequence or structural similarity; RCA reviewed computational analysis

Genes annotated directly (1):
- ABZ1 (4-amino-4-deoxychorismate synthase): enables, IMP PMID:8346682; IEA; IBA; RCA (part of chorismate metabolic process; occurs in cytosol; has input chorismate(2-); has input L-glutamine zwitterion; has output L-glutamate(1-)); 4 more
